Organism: Homo sapiens
Source: GenCC gene-disease validity submissions

Genes (9):
- MYORG (myogenesis regulating glycosidase): supportive (autosomal dominant, Orphanet) PMID:30649222
- PDGFRB (platelet derived growth factor receptor beta): supportive (autosomal dominant, Orphanet) PMID:20301594 PMID:23255827
- JAM2 (junctional adhesion molecule 2): supportive (autosomal dominant, Orphanet) PMID:31851307
- PDGFB (platelet derived growth factor subunit B): supportive (autosomal dominant, Orphanet) PMID:20301594 PMID:23913003
- SLC20A2 (solute carrier family 20 member 2): supportive (autosomal dominant, Orphanet) PMID:20301594 PMID:22327515
- CMPK2 (cytidine/uridine monophosphate kinase 2): supportive (autosomal dominant, Orphanet) PMID:36443312
- NAA60 (N-alpha-acetyltransferase 60, NatF catalytic subunit): supportive (autosomal dominant, Orphanet) PMID:38480682
- XPR1 (xenotropic and polytropic retrovirus receptor 1): supportive (autosomal dominant, Orphanet) PMID:25938945
- RRP12 (ribosomal RNA processing 12 homolog): supportive (autosomal dominant, Orphanet) PMID:41059649

Disease: bilateral striopallidodentate calcinosis
Identifier: MONDO:0008947
